# GO0005916 fascia adherens

Organism: Rattus norvegicus
Source: miEAA, miRWalk GO mature

microRNAs (1):
rno-miR-1-3p
